# MITF (melanocyte inducing transcription factor)

Organism: Homo sapiens
Source: ChEA3 tissue library, adipose
Content: genes co-expressed with the factor in samples of this tissue

Co-expressed genes (300):
L3MBTL4, HSPBAP1, C8orf44, PPP1R21, SIGLEC7, CDS2, NAPB, PTPRT, BHLHE22, LUZP2, RPS6KA1, ZNG1B, DUSP22, ZNF85, SERINC4, ANP32A, PIGB, PIK3AP1, SYK, ALG10B, FOXJ2, PTPN6, TESK2, CHL1, KCNIP4,
KIT, UTS2, BCL2L11, NSUN6, RPL7AP64, ADRA2B, AL353662.1, GAPDHP33, CEP57L1, ZC2HC1A, VENTXP4, KB-67B5.12, RPL3P8, CSTL1, ZCCHC4, CD84, SERPINE3, WDR59, PARP4P2, RP11-832N8.1, EPC2, GAPDHP2, EIF3LP2, IL12RB1, FMNL2,
FGF9, ARPIN, EXOC6, OTUD3, RP11-110J1.2, PPBP, POC1B, RP11-124D2.7, HMGN5, TAB2, HERPUD2, SLC37A2, DCAF10, ANKAR, TRIP4, FTLP3, RP11-196I18.3, MATK, GLIPR1L2, ZNF548, C10orf95, PLXNC1, PRPF38A, ASGR1, TNKS2,
DNTTIP2, TRAPPC6B, TCF4, ZSCAN12P1, ZNG1A, ZSCAN21, RP11-804M7.1, EPS15, ANKMY1, DNAAF9, LRATD2, RP5-862P8.2, LVRN, AC010886.2, SLF2, SPP2, KLC3, HOXA1, ALDH8A1, SHTN1, FCHSD2, ZKSCAN4, RPL6P27, P2RY13, TRIM66,
OSBPL8, RBBP6, KLF8, CCDC82, GIT2, ABCA5, PCMTD1, GRAP2, ETV3, YPEL2, SELENOK, MTND5P11, MYO6, FCHO2, CYBB, ELF1, DSC2, AHCYL2, C17orf107, MRC1, PHF11, SRSF4, CELF2, RPL19P14, MTA3,
TDRD6, SNRNP35, AGO4, KCTD7, HNMT, CEP68, POC1B-GALNT4, PRKAA1, MARCHF1, CIITA, CHRNB2, SESN1, GSAP, TENM1, TFEC, SELENOP, FRMPD1, KDM7A, CTU2, ZNF655, NR1D2, GUCY1A2, ZNF518B, CAST, CSDE1,
ELMO1, DNAJC17, TRIM13, CLEC12A, ARID4A, MREG, ABLIM1, COBLL1, NTRK2, CASP2, POU5F2, CNOT6L, SGK3, CAB39L, DOCK8, FGD4, TENT2, ITSN2, PLEK, LUC7L2, PELI1, EPB41L2, TUBB1, RAB29, GPCPD1,
CEP126, SETMAR, ADAM22, DDHD2, IL10RA, JAK2, C2orf92, MS4A7, RIPK1, DNAH1, ZNF704, RFX3, ITSN1, SASH1, SESTD1, MYSM1, WWP1, ITGA1, EXOC6B, NPL, PUM2, ZC3H7A, AHR, MAF, TRIM52,
RNF180, TACC1, ENPP4, KLHL24, GBA1LP, IGSF6, LRCH1, MDFIC, VWA5A, SAV1, EEA1, DMAP1, HECA, AGFG1, LMBRD1, NPEPPS, TM6SF1, PIK3CB, GPBP1L1, CSNK2A3, PREX2, SP100, PLD1, ZNF326, UNC13D,
EFCAB14, EIF4E3, STX7, TASL, CAPN7, RAB3D, METTL2B, KCNJ5, DLG1, RHOF, ARHGEF6, TSHZ2, PLEKHH2, PPP4R3B, MOB1B, RGPD6, NLK, N4BP2L1, TMEM167B, SUCNR1, NUTM2D, NCKAP1L, RGS22, CD86, ZNF829,
RSPH3, MTURN, HLA-DMB, LCP1, CRYZL1, ZNF518A, KHDC4, ATOSA, BTBD10, RP11-568K15.1, PELI2, TNFRSF11A, RALGAPA1, PLXDC2, CTBS, FNIP1, SMAD4, MSR1, IQGAP2, STAG1, NUMB, YOD1, GPRIN3, KAT2B, AC006978.6,
GHR, PCF11, BCL2, FAM86EP, SMARCA2, RNF150, FPR3, CEP112, GPNMB, ZNF571, EBF1, PPM1L, POLI, NOVA1, ZNF320, TLR1, TOGARAM2, ZNF277, RNF19A, BTK, CPM, NDUFC2-KCTD14, CPVL, SUPT20H, PPM1A
